Organism: Caenorhabditis elegans
Source: WormEnrichr library GO Biological Process AutoRIF
Set type: genes linked to the term through PubMed papers that mention both

Genes (29):
let-363 vha-6 isp-1 mai-2 calf-1 skn-1 spe-5 pept-1 atp-2 acd-1 pbo-4 vha-5 daf-2 smf-1 smf-3 fzo-1 vha-12 unc-2 pbo-1 unc-36 deg-1 clh-3 nhx-2 smf-2 lov-1
mai-1 pdr-1 cnb-1 cav-2

Gene list: proton transport (GO:0015992)
